# erythropoietin-mediated signaling pathway

Organism: Mus musculus
Source: Gene Ontology annotations
Aspect: biological process
Evidence codes: IBA biological aspect of ancestor; IDA direct assay; IEA electronic annotation; IMP mutant phenotype; ISO sequence orthology; ISS sequence or structural similarity

The series of molecular signals initiated by erythropoietin (EPO) binding to the erythropoietin receptor (EPO-R) on the surface of a target cell, and ending with the regulation of a downstream cellular process, e.g. transcription.

Genes annotated directly (8):
- Cul5 (cullin 5): acts upstream of or within, ISO
- Epo (erythropoietin): acts upstream of or within, ISO | involved in, ISS; IBA; IEA; ISO
- Epor (erythropoietin receptor): acts upstream of or within, ISO | involved in, IDA PMID:8341708; IBA; IEA; ISO
- Jak2 (Janus kinase 2): acts upstream of or within, ISO | involved in, IEA; ISO
- Kit (Kit proto-oncogene receptor tyrosine kinase): involved in, IMP PMID:18538998
- Rnf7 (ring finger protein 7): acts upstream of or within, ISO
- Socs2 (suppressor of cytokine signaling 2): acts upstream of or within, ISO
- Stat5b (signal transducer and activator of transcription 5B): involved in, IEA; ISO

Identifier: GO:0038162
Synonyms: EPO-R signaling pathway; erythropoietin receptor signaling pathway
Parent terms: is a cytokine-mediated signaling pathway; part of cellular response to erythropoietin
